Gene set: vaccine
Species: Homo sapiens
Database: Harmonizome dataset GeneRIF Biological Term Annotations
Set type: biological term
Association: gene-biological term associations from literature-supported statements describing functions of genes
Measurement: association by literature curation

Genes (99):
- HAVCR1 (hepatitis A virus cellular receptor 1)
- PTP4A3 (protein tyrosine phosphatase 4A3)
- IL4 (interleukin 4)
- MARCO (macrophage receptor with collagenous structure)
- KDR (kinase insert domain receptor)
- MLANA (melan-A)
- RIGI (RNA sensor RIG-I)
- SPAG9 (sperm associated antigen 9)
- CD209 (CD209 molecule)
- TPP2 (tripeptidyl peptidase 2)
- IL10 (interleukin 10)
- HSPD1 (heat shock protein family D (Hsp60) member 1)
- SPN (sialophorin)
- MAGEC2 (MAGE family member C2)
- MAGEA3 (MAGE family member A3)
- TIRAP (TIR domain containing adaptor protein)
- TLR1 (toll like receptor 1)
- IRAK1 (interleukin 1 receptor associated kinase 1)
- FCGR2C (Fc gamma receptor IIc (gene/pseudogene))
- HSPA4 (heat shock protein family A (Hsp70) member 4)
- LY75 (lymphocyte antigen 75)
- TERT (telomerase reverse transcriptase)
- CD14 (CD14 molecule)
- CEACAM5 (CEA cell adhesion molecule 5)
- IL18 (interleukin 18)
- ERBB2 (erb-b2 receptor tyrosine kinase 2)
- TIMD4 (T cell immunoglobulin and mucin domain containing 4)
- CXCL9 (C-X-C motif chemokine ligand 9)
- IL12A (interleukin 12A)
- OPRK1 (opioid receptor kappa 1)
- CD28 (CD28 molecule)
- HLA-DMB (major histocompatibility complex, class II, DM beta)
- HP (haptoglobin)
- GHRL (ghrelin and obestatin prepropeptide)
- SLAMF1 (signaling lymphocytic activation molecule family member 1)
- HSPA1A (heat shock protein family A (Hsp70) member 1A)
- INHBA (inhibin subunit beta A)
- NFKB1 (nuclear factor kappa B subunit 1)
- CD4 (CD4 molecule)
- TRIM22 (tripartite motif containing 22)
- TPBG (trophoblast glycoprotein)
- BCL2 (BCL2 apoptosis regulator)
- SOCS1 (suppressor of cytokine signaling 1)
- IL2 (interleukin 2)
- CD46 (CD46 molecule)
- S100B (S100 calcium binding protein B)
- MDK (midkine)
- KLK4 (kallikrein related peptidase 4)
- CXCR5 (C-X-C motif chemokine receptor 5)
- CD40LG (CD40 ligand)
- IL12RB1 (interleukin 12 receptor subunit beta 1)
- IL2RA (interleukin 2 receptor subunit alpha)
- CNOT1 (CCR4-NOT transcription complex subunit 1)
- IDO1 (indoleamine 2,3-dioxygenase 1)
- NLRP3 (NLR family pyrin domain containing 3)
- TLR7 (toll like receptor 7)
- SCN1A (sodium voltage-gated channel alpha subunit 1)
- CCL5 (C-C motif chemokine ligand 5)
- TOLLIP (toll interacting protein)
- IL21 (interleukin 21)
- CCL11 (C-C motif chemokine ligand 11)
- HLA-A (major histocompatibility complex, class I, A)
- SCGB2A2 (secretoglobin family 2A member 2)
- MSH6 (mutS homolog 6)
- APOB (apolipoprotein B)
- CXCL12 (C-X-C motif chemokine ligand 12)
- TLR2 (toll like receptor 2)
- XAGE1B (X antigen family member 1B)
- ACP3 (acid phosphatase 3)
- IFNG (interferon gamma)
- GYPA (glycophorin A (MNS blood group))
- IL18R1 (interleukin 18 receptor 1)
- IFNB1 (interferon beta 1)
- CTAG2 (cancer/testis antigen 2)
- MBL2 (mannose binding lectin 2)
- OAS1 (2'-5'-oligoadenylate synthetase 1)
- CXCL13 (C-X-C motif chemokine ligand 13)
- EXOSC5 (exosome component 5)
- SLC11A1 (solute carrier family 11 member 1)
- TNFAIP3 (TNF alpha induced protein 3)
- TLR4 (toll like receptor 4)
- PPP3R1 (protein phosphatase 3 regulatory subunit B, alpha)
- BIRC5 (baculoviral IAP repeat containing 5)
- TLR8 (toll like receptor 8)
- CD80 (CD80 molecule)
- FCN2 (ficolin 2)
- HLA-DRB1 (major histocompatibility complex, class II, DR beta 1)
- IL15 (interleukin 15)
- IFIH1 (interferon induced with helicase C domain 1)
- STEAP1 (STEAP family member 1)
- MSLN (mesothelin)
- CTAG1B (cancer/testis antigen 1B)
- IL21R (interleukin 21 receptor)
- CSPG4 (chondroitin sulfate proteoglycan 4)
- ICAM1 (intercellular adhesion molecule 1)
- AICDA (activation induced cytidine deaminase)
- TGFB1 (transforming growth factor beta 1)
- GNLY (granulysin)
- GZMB (granzyme B)
